Organism: Mus musculus
Source: MSigDB 2026.2.Mm, Mammalian Phenotype Ontology

Members (5):
- Abcb4 (ATP-binding cassette, sub-family B member 4)
- Sik3 (SIK family kinase 3)
- Abcb11 (ATP-binding cassette, sub-family B member 11)
- Atxn2 (ataxin 2)
- Ada (adenosine deaminase)

Set: MP_INTRAHEPATIC_CHOLESTASIS
impairment of bile flow due to injury to the hepatocytes, bile canaliculi, or the intrahepatic bile ducts
Exact source: MP:0005415
